Organism: Xenopus laevis
Source: Gene Ontology annotations
Aspect: cellular component
Evidence codes: IEA electronic annotation

Genes annotated directly: part of, IEA (35):
ap1s2.L, copz1.S, ap3s1.S, ap2a2.L, ap4e1.S, ap1g2.S, ap3s2.S, ap1s1.L, ap2b1.S, copg1.L, copz1.L, copa.S, copg2.S, ap4b1.L, copb2.S, ap3d1.S, copa.L, copg1.S, ap1b1.L, ap3d1.L, ap3b2.S, ap1s3.L, copb1.L, ap2b1.L, ap1b1.S,
ap1s1.S, ap3b1.L, ap2s1.L, ap1s2.S, ap2a1.L, copb2.L, ap1s3.S, ap1g2.L, copb1.S, ap1g1.L

Further genes annotated to more specific terms (30):
sec24d.L, sec24c.L, sec24b.S, ap4m1.S, cltb.S, ap3m2.S, ap5z1.S, sec24a.S, ap1m2.S, cltc.L, cltcl1.S, ap1m1.S, sec24d.S, sec24a.L, ap3m2.L, sec23a.S, cltcl1.L, ap2m1.L, sec24b.L, sec24c.S, ap1m2.L, arcn1.L, cltb.L, clta.S, klhl12.L,
sec23a.L, cltc.S, sec23b.L, clta.L, pef1.L

GO term: membrane coat
Any of several different proteinaceous coats that can associate with membranes. Membrane coats include those formed by clathrin plus an adaptor complex, the COPI and COPII complexes, and possibly others. They are found associated with membranes on many vesicles as well as other membrane features such as pits and perhaps tubules.
Identifier: GO:0030117
Parent terms: is a membrane protein complex; part of cytoplasm; part of coated membrane
Child terms with annotated genes: clathrin coat (32); AP-type membrane coat adaptor complex (32); vesicle coat (43)
